Organism: Danio rerio
Source: Gene Ontology annotations
Aspect: biological process
Evidence codes: IBA biological aspect of ancestor

Genes annotated directly (1):
- apoc1 (apolipoprotein C1): involved in, IBA

GO term: negative regulation of very-low-density lipoprotein particle clearance
Any process that decreases the rate, frequency or extent of very-low-density lipoprotein particle clearance. Very-low-density lipoprotein particle clearance is the process in which a very-low-density lipoprotein particle is removed from the blood via receptor-mediated endocytosis and its constituent parts degraded.
Identifier: GO:0010916
Synonyms: negative regulation of VLDL clearance; negative regulation of VLDL particle clearance
Parent terms: is a regulation of very-low-density lipoprotein particle clearance; is a negative regulation of lipoprotein particle clearance
Regulates: negatively regulates very-low-density lipoprotein particle clearance
